Organism: Homo sapiens
Source: Probes & Drugs

Targets (12):
- ALDH1A1 (aldehyde dehydrogenase 1 family member A1): biochemical pActivity 4.65
- AMPC: biochemical pActivity 4.6
- CYP1A2 (cytochrome P450 family 1 subfamily A member 2): biochemical pActivity 5.0
- CYP2C19 (cytochrome P450 family 2 subfamily C member 19): biochemical pActivity 6.4
- CYP2C9 (cytochrome P450 family 2 subfamily C member 9): biochemical pActivity 5.05
- CYP3A4 (cytochrome P450 family 3 subfamily A member 4): biochemical pActivity 6.1
- FTL (ferritin light chain): biochemical pActivity 4.45
- HPGD (15-hydroxyprostaglandin dehydrogenase): biochemical pActivity 4.65
- KMT2A (lysine methyltransferase 2A): biochemical pActivity 5.15
- MEN1 (menin 1): biochemical pActivity 5.15
- RORC (RAR related orphan receptor C): biochemical pActivity 4.78
- TSHR (thyroid stimulating hormone receptor): biochemical pActivity 4.8

Compound: WAY-333878
